# Nystagmus (part 4 of 4)

Organism: Homo sapiens
Source: Human Phenotype Ontology gene annotations

Rhythmic, involuntary oscillations of one or both eyes related to abnormality in fixation, conjugate gaze, or vestibular mechanisms.

Genes with this phenotype in their diseases, continued:
- DALRD3 (DALR anticodon binding domain containing 3): Non-specific early-onset epileptic encephalopathy (ORPHA:442835, occasional)
- SDHB: Isolated succinate-CoQ reductase deficiency (ORPHA:3208, very rare)
- SPEN: 1p36 deletion syndrome (ORPHA:1606, occasional)
- FASTKD5: (OMIM:621431, 1/1)
- POU3F4: Xq21 microdeletion syndrome (ORPHA:1435, occasional)
- RNASEH2A: Aicardi-Goutières syndrome (ORPHA:51, occasional)
- TMEM63B (transmembrane protein 63B): developmental and epileptic encephalopathy 118 (OMIM:621250, 7/7)
- TTC8: Bardet-Biedl syndrome (ORPHA:110, frequent); Retinitis pigmentosa (ORPHA:791, very frequent)
- PCARE: Retinitis pigmentosa (ORPHA:791, very frequent)
- CACNA1G: Spinocerebellar ataxia type 42 (ORPHA:458803, occasional)
- RNU6ATAC (RNA, U6atac small nuclear): Mendez-Johnson immunoneurologic syndrome (OMIM:621585, 1/1)
- ANK1: 8p11.2 deletion syndrome (ORPHA:251066, frequent)
- MBTPS2: Ichthyosis follicularis-alopecia-photophobia syndrome (ORPHA:2273, occasional)
- OCRL: Oculocerebrorenal syndrome of Lowe (ORPHA:534, very frequent)
- COG3: congenital disorder of glycosylation, type IIbb (OMIM:620546, 2/2)
- NMNAT1: Cone rod dystrophy (ORPHA:1872, occasional); spondyloepiphyseal dysplasia, sensorineural hearing loss, impaired intellectual development, and leber congenital amaurosis (OMIM:619260, 1/3); Leber congenital amaurosis (ORPHA:65, frequent); 1 more
- ATP1A2: Alternating hemiplegia of childhood (ORPHA:2131, frequent); alternating hemiplegia of childhood 1 (OMIM:104290); Non-specific early-onset epileptic encephalopathy (ORPHA:442835, occasional); 1 more
- SERPINI1: familial encephalopathy with neuroserpin inclusion bodies (OMIM:604218)
- ROBO3 (roundabout guidance receptor 3): Horizontal gaze palsy with progressive scoliosis (ORPHA:2744, frequent); gaze palsy, familial horizontal, with progressive scoliosis 1 (OMIM:607313, 2/2)
- SLC38A3: Non-specific early-onset epileptic encephalopathy (ORPHA:442835, occasional)
- KIZ: Retinitis pigmentosa (ORPHA:791, very frequent)
- ALG1: ALG1-CDG (ORPHA:79327, occasional)
- TPK1 (thiamin pyrophosphokinase 1): childhood encephalopathy due to thiamine pyrophosphokinase deficiency (OMIM:614458, 1/5)
- CEP41: Joubert syndrome with ocular anomaly (ORPHA:220493, frequent); Isolated Joubert syndrome (ORPHA:475, frequent)
- TRIM32 (tripartite motif containing 32): Bardet-Biedl syndrome (ORPHA:110, frequent)
- NEK2: Retinitis pigmentosa (ORPHA:791, very frequent)
- UBE3B: Oculocerebrofacial syndrome, Kaufman type (ORPHA:2707, frequent); oculocerebrofacial syndrome, Kaufman type (OMIM:244450, 4/4)
- TYRP1: Oculocutaneous albinism type 3 (ORPHA:79433, frequent); oculocutaneous albinism type 3 (OMIM:203290)
- PAX2: Renal coloboma syndrome (ORPHA:1475, occasional); Renal hypoplasia, bilateral (ORPHA:97362, occasional); renal coloboma syndrome (OMIM:120330, 1/4)
- PEX13: Infantile Refsum disease (ORPHA:772, frequent); Neonatal adrenoleukodystrophy (ORPHA:44, very frequent); Zellweger syndrome (ORPHA:912, frequent)
- CLCN6: neuronal ceroid lipofuscinosis 15 (OMIM:619173, 1/3)
- HPS6: Hermansky-Pudlak syndrome 6 (OMIM:614075, 3/6)
- ATM (ATM serine/threonine kinase): Ataxia-telangiectasia (ORPHA:100, very frequent); ataxia telangiectasia (OMIM:208900, 1/2)
- KCND3: Spinocerebellar ataxia type 19/22 (ORPHA:98772, occasional); spinocerebellar ataxia type 19/22 (OMIM:607346, 10/19)
- AHI1: Joubert syndrome with ocular anomaly (ORPHA:220493, frequent); Retinitis pigmentosa (ORPHA:791, very frequent); Isolated Joubert syndrome (ORPHA:475, frequent); 1 more
- MAN2B1: alpha-mannosidosis (OMIM:248500)
- LSM7: leukodystrophy and cerebellar atrophy (OMIM:621191, 1/1)
- OTUD5: multiple congenital anomalies-neurodevelopmental syndrome, X-linked (OMIM:301056, 2/10)
- CHD6: Hallermann-Streiff syndrome (ORPHA:2108, occasional)
- CACNA2D2: cerebellar atrophy with seizures and variable developmental delay (OMIM:618501)
- BBS9: Bardet-Biedl syndrome (ORPHA:110, frequent)
- KCNA2: Non-specific early-onset epileptic encephalopathy (ORPHA:442835, occasional)
- ARL2BP: Retinitis pigmentosa (ORPHA:791, very frequent)
- TREX1: Aicardi-Goutieres syndrome 1 (OMIM:225750); Aicardi-Goutières syndrome (ORPHA:51, occasional)
- BEAN1: Spinocerebellar ataxia type 31 (ORPHA:217012, frequent); spinocerebellar ataxia type 31 (OMIM:117210)
- B4GALNT1: hereditary spastic paraplegia 26 (OMIM:609195, 3/18)
- TIMMDC1 (translocase of inner mitochondrial membrane domain containing 1): Isolated complex I deficiency (ORPHA:2609, very frequent); mitochondrial complex I deficiency, nuclear type 31 (OMIM:618251, 1/3)
- P4HA2: Giant cell arteritis (ORPHA:397, occasional)
- GABRA2: Non-specific early-onset epileptic encephalopathy (ORPHA:442835, occasional)
- HPS3: Hermansky-Pudlak syndrome 3 (OMIM:614072, 1/1)
- CEP164: nephronophthisis 15 (OMIM:614845, 1/7)
- ISCA1: Multiple mitochondrial dysfunctions syndrome type 5 (ORPHA:569274, occasional)
- SPTLC1: Juvenile amyotrophic lateral sclerosis (ORPHA:300605, occasional)
- NRAS (NRAS proto-oncogene, GTPase): Noonan syndrome (ORPHA:648, occasional)
- RHOBTB2: Alternating hemiplegia of childhood (ORPHA:2131, frequent)
- CLP1: pontocerebellar hypoplasia type 10 (OMIM:615803, 1/2)
- CLPB: 3-methylglutaconic aciduria, type VIIB (OMIM:616271, 2/14); 3-methylglutaconic aciduria-neonatal cataract-neurologic involvement-congenital neutropenia syndrome (ORPHA:445038, occasional)
- TMEM240: Spinocerebellar ataxia type 21 (ORPHA:98773, frequent); spinocerebellar ataxia type 21 (OMIM:607454, 2/5)
- EXTL3: immunoskeletal dysplasia with neurodevelopmental abnormalities (OMIM:617425, 1/3); Skeletal dysplasia-T-cell immunodeficiency-developmental delay syndrome (ORPHA:508533, occasional)
- FANCE (FA complementation group E): Fanconi anemia (ORPHA:84, occasional)
- PDE6A: Retinitis pigmentosa (ORPHA:791, very frequent)
- COG4: COG4-CDG (ORPHA:263501, frequent); COG4-congenital disorder of glycosylation (OMIM:613489, occasional)
- RNASEH2C (ribonuclease H2 subunit C): Aicardi-Goutières syndrome (ORPHA:51, occasional); Aicardi-Goutieres syndrome 3 (OMIM:610329)
- LMNB1: Adult-onset autosomal dominant leukodystrophy (ORPHA:99027, occasional)
- BBS5: Bardet-Biedl syndrome (ORPHA:110, frequent)
- PEX10: Infantile Refsum disease (ORPHA:772, frequent); Neonatal adrenoleukodystrophy (ORPHA:44, very frequent); peroxisome biogenesis disorder 6B (OMIM:614871, 1/1); 1 more
- USH1C: Usher syndrome type 1B (OMIM:276900, 1/1)
- NSD1: Sotos syndrome (ORPHA:821, very rare); Sotos syndrome (OMIM:117550)
- PPP2R5C: Houge-Janssens syndrome 4 (OMIM:621185, 2/25)
- THAP11: Spinocerebellar Ataxia 51 (OMIM:620947, 1/5)
- RP1 (RP1 axonemal microtubule associated): Retinitis pigmentosa (ORPHA:791, very frequent)
- PEX16: Infantile Refsum disease (ORPHA:772, frequent); Neonatal adrenoleukodystrophy (ORPHA:44, very frequent); peroxisome biogenesis disorder 8B (OMIM:614877, 1/4); 1 more
- CHD7: CHARGE syndrome (ORPHA:138, frequent); Kallmann syndrome (ORPHA:478, occasional)
- SPAST: hereditary spastic paraplegia 4 (OMIM:182601)
- BDNF: WAGR syndrome (ORPHA:893, frequent)
- DHCR24: desmosterolosis (OMIM:602398, 6/9); Desmosterolosis (ORPHA:35107, frequent)
- RAD51: Fanconi anemia (ORPHA:84, occasional)
- NADK2: Progressive encephalopathy with leukodystrophy due to DECR deficiency (ORPHA:431361, frequent); progressive encephalopathy with leukodystrophy due to DECR deficiency (OMIM:616034, 1/1)
- GUCY2D: Cone rod dystrophy (ORPHA:1872, occasional); Leber congenital amaurosis 1 (OMIM:204000, 6/6); Leber congenital amaurosis (ORPHA:65, frequent); 1 more
- MT-ND2: Isolated complex I deficiency (ORPHA:2609, very frequent); Mitochondrial DNA-associated Leigh syndrome (ORPHA:255210, occasional)
- MCAT: optic atrophy 15 (OMIM:620583, 2/2)
- POMGNT1: Retinitis pigmentosa (ORPHA:791, very frequent); muscular dystrophy-dystroglycanopathy (congenital with brain and eye anomalies), type A3 (OMIM:253280)
- SLC1A2 (solute carrier family 1 member 2): Non-specific early-onset epileptic encephalopathy (ORPHA:442835, occasional)
- CISD2: Wolfram syndrome (ORPHA:3463, frequent)
- PRKCZ: 1p36 deletion syndrome (ORPHA:1606, occasional)
- UBE4B: 1p36 deletion syndrome (ORPHA:1606, occasional)
- WHCR: Wolf-Hirschhorn syndrome (OMIM:194190, frequent)
- TUBB3: complex cortical dysplasia with other brain malformations 1 (OMIM:614039, 4/9); Cortical dysgenesis with pontocerebellar hypoplasia due to TUBB3 mutation (ORPHA:300570, frequent)
- NDUFV1: Isolated complex I deficiency (ORPHA:2609, very frequent)
- CACNA2D1: developmental and epileptic encephalopathy 110 (OMIM:620149, 1/2); Non-specific early-onset epileptic encephalopathy (ORPHA:442835, occasional)
- RPGRIP1L: Joubert syndrome with renal defect (ORPHA:220497, frequent); Joubert syndrome with hepatic defect (ORPHA:1454, frequent); Joubert syndrome 7 (OMIM:611560, 3/7)
- LETM1: Wolf-Hirschhorn syndrome (OMIM:194190, frequent); Wolf-Hirschhorn syndrome (ORPHA:280, occasional); neurodegeneration, childhood-onset, with multisystem involvement due to mitochondrial dysfunction (OMIM:620089, 7/13)
- SDHA: neurodegeneration with ataxia and late-onset optic atrophy (OMIM:619259, 1/3); Isolated succinate-CoQ reductase deficiency (ORPHA:3208, very rare); mitochondrial complex II deficiency, nuclear type 1 (OMIM:252011)
- FBXO28: Non-specific early-onset epileptic encephalopathy (ORPHA:442835, occasional)
- ADAR: Aicardi-Goutieres syndrome 6 (OMIM:615010, 1/14); Aicardi-Goutières syndrome (ORPHA:51, occasional)
- PIGL: CHIME syndrome (OMIM:280000, 1/2)
- OXR1: isolated cerebellar hypoplasia/agenesis (OMIM:213000)
- RIT1: Noonan syndrome (ORPHA:648, occasional)
- OFD1 (OFD1 centriole and centriolar satellite protein): Retinitis pigmentosa (ORPHA:791, very frequent); Orofaciodigital syndrome type 6 (ORPHA:2754, frequent); Isolated Joubert syndrome (ORPHA:475, frequent)
- PLD3 (phospholipase D family member 3): spinocerebellar ataxia 46 (OMIM:617770)
- NFIX: Malan overgrowth syndrome (OMIM:614753, 1/5); Malan overgrowth syndrome (ORPHA:420179, occasional)
- NAXE: NAD(P)HX epimerase deficiency (ORPHA:555407, occasional); encephalopathy, progressive, early-onset, with brain edema and/or leukoencephalopathy, 1 (OMIM:617186, 7/12)
- SLC35A2: SLC35A2-congenital disorder of glycosylation (OMIM:300896)
- GRID2: autosomal recessive spinocerebellar ataxia 18 (OMIM:616204, 3/3)
- ZIC1: Isolated Dandy-Walker malformation (ORPHA:217, very rare)
- PIGT: multiple congenital anomalies-hypotonia-seizures syndrome 3 (OMIM:615398, 4/4); Intellectual disability-seizures-hypophosphatasia-ophthalmic-skeletal anomalies syndrome (ORPHA:369837, very frequent)
- NR2E3: Retinitis pigmentosa (ORPHA:791, very frequent)
- RAF1 (Raf-1 proto-oncogene, serine/threonine kinase): Noonan syndrome (ORPHA:648, occasional)
- USH2A: Retinitis pigmentosa (ORPHA:791, very frequent)
- MT-ND4: Mitochondrial DNA-associated Leigh syndrome (ORPHA:255210, occasional)
- CRYBB2: Cataract-microcornea syndrome (ORPHA:1377, occasional)
- WFS1: Wolfram syndrome (ORPHA:3463, frequent); Wolfram syndrome 1 (OMIM:222300, 2/10)
- GABRD (gamma-aminobutyric acid type A receptor subunit delta): 1p36 deletion syndrome (ORPHA:1606, occasional)
- UBAP1L: Cone rod dystrophy (ORPHA:1872, occasional)
- WWOX: Autosomal recessive cerebellar ataxia-epilepsy-intellectual disability syndrome due to WWOX deficiency (ORPHA:284282, very frequent)
- CSPP1: Joubert syndrome 21 (OMIM:615636, 6/18); Isolated Joubert syndrome (ORPHA:475, frequent)
- ERMARD: 6q terminal deletion syndrome (ORPHA:75857, frequent)
- SMC3: Cornelia de Lange syndrome (ORPHA:199, occasional)
- SLC39A8: SLC39A8-CDG (ORPHA:468699, occasional); SLC39A8-CDG (OMIM:616721)
- PRNP: Huntington disease-like 1 (ORPHA:157941, occasional); Inherited Creutzfeldt-Jakob disease (ORPHA:282166, frequent)
- PARS2: Non-specific early-onset epileptic encephalopathy (ORPHA:442835, occasional)
- DNM1L (dynamin 1L): encephalopathy, lethal, due to defective mitochondrial peroxisomal fission 1 (OMIM:614388, 1/1); DNM1L-related encephalopathy due to mitochondrial and peroxisomal fission defect (ORPHA:330050, frequent); Autosomal dominant optic atrophy, classic form (ORPHA:98673, very rare)
- SYNGAP1: Non-specific early-onset epileptic encephalopathy (ORPHA:442835, occasional)
- CREBBP: Rubinstein-Taybi syndrome due to CREBBP mutations (ORPHA:353277, occasional)
- PRPF3: Retinitis pigmentosa (ORPHA:791, very frequent)
- PDE6B: Retinitis pigmentosa (ORPHA:791, very frequent)
- BRAF: cardiofaciocutaneous syndrome 1 (OMIM:115150, 5/17); Noonan syndrome (ORPHA:648, occasional); Cardiofaciocutaneous syndrome (ORPHA:1340, frequent)
- PI4KA: hereditary spastic paraplegia 84 (OMIM:619621, 1/2); Bilateral perisylvian polymicrogyria (ORPHA:98889, occasional); Gastrointestinal Defects and Immunodeficiency Syndrome 2 (OMIM:619708, 4/6)
- HPS1: Hermansky-Pudlak syndrome 1 (OMIM:203300, 3/3)
- MICOS13: 3-methylglutaconic aciduria type 3 (ORPHA:67047, frequent)
- SLC38A8: foveal hypoplasia - optic nerve decussation defect - anterior segment dysgenesis syndrome (OMIM:609218, 9/9)
- PRKCG: spinocerebellar ataxia type 14 (OMIM:605361)
- GUCA1B: Retinitis pigmentosa (ORPHA:791, very frequent)
- GNE: Juvenile amyotrophic lateral sclerosis (ORPHA:300605, occasional)
- ECHS1: mitochondrial short-chain Enoyl-Coa hydratase 1 deficiency (OMIM:616277)
- EXOSC9: Pontocerebellar hypoplasia type 1 (ORPHA:2254, frequent)
- KCNC3: Spinocerebellar ataxia type 13 (ORPHA:98768, frequent)
- PLXNA1: Dworschak-Punetha neurodevelopmental syndrome (OMIM:619955, 1/7)
- SH3TC2: Charcot-Marie-Tooth disease type 4C (OMIM:601596, 1/18); Charcot-Marie-Tooth disease type 4C (ORPHA:99949, occasional)
- SRD5A3: SRD5A3-congenital disorder of glycosylation (OMIM:612379, 7/7); SRD5A3-CDG (ORPHA:324737, frequent)
- BOLA3: Multiple mitochondrial dysfunctions syndrome type 2 (ORPHA:401874, occasional)
- POGZ: intellectual disability-microcephaly-strabismus-behavioral abnormalities syndrome (OMIM:616364, 1/21)
- GABRB2: Non-specific early-onset epileptic encephalopathy (ORPHA:442835, occasional)
- BLOC1S6: Hermansky-Pudlak syndrome 9 (OMIM:614171, 1/1)
- RD3: Leber congenital amaurosis 12 (OMIM:610612); Leber congenital amaurosis (ORPHA:65, frequent)
- COX10: mitochondrial complex IV deficiency, nuclear type 3 (OMIM:619046, 1/1)
- AGTPBP1: neurodegeneration, childhood-onset, with cerebellar atrophy (OMIM:618276, 3/13); Pontocerebellar hypoplasia type 1 (ORPHA:2254, frequent)
- AIFM1: spondyloepimetaphyseal dysplasia, Bieganski type (OMIM:300232, 7/7)
- EFNB1: craniofrontonasal syndrome (OMIM:304110)
- ATP6V1A: Non-specific early-onset epileptic encephalopathy (ORPHA:442835, occasional)
- PIK3R5: ataxia with oculomotor apraxia type 3 (OMIM:615217, 3/4)
- FRMPD4: intellectual developmental disorder, X-linked 104 (OMIM:300983, 2/9)
- POLG: sensory ataxic neuropathy, dysarthria, and ophthalmoparesis (OMIM:607459); Sensory ataxic neuropathy-dysarthria-ophthalmoparesis syndrome (ORPHA:70595, frequent)
- DPM1: congenital disorder of glycosylation type 1E (OMIM:608799); DPM1-CDG (ORPHA:79322, occasional)
- RAB3A (RAB3A, member RAS oncogene family): Spinocerebellar ataxia 52 (OMIM:621535, 19/22)
- ATF6: Cone rod dystrophy (ORPHA:1872, occasional); achromatopsia 7 (OMIM:616517, 4/6)
- IFT43: Retinitis pigmentosa (ORPHA:791, very frequent); Cranioectodermal dysplasia (ORPHA:1515, occasional)
- NRL: Retinitis pigmentosa (ORPHA:791, very frequent); enhanced S-cone syndrome 2 (OMIM:621371, 2/3)
- OSGEP (O-sialoglycoprotein endopeptidase): Galloway-Mowat syndrome 3 (OMIM:617729, 2/2)
- COQ2 (coenzyme Q2, polyprenyltransferase): coenzyme Q10 deficiency, primary, 1 (OMIM:607426)
- NDUFS4: mitochondrial complex I deficiency, nuclear type 1 (OMIM:252010); Isolated complex I deficiency (ORPHA:2609, very frequent)
- DARS1: hypomyelination with brain stem and spinal cord involvement and leg spasticity (OMIM:615281, 5/10)
- SALL4: Duane retraction syndrome (ORPHA:233, occasional); Acro-renal-ocular syndrome (ORPHA:959, occasional)
- L2HGDH (L-2-hydroxyglutarate dehydrogenase): L-2-hydroxyglutaric aciduria (OMIM:236792)
- CRYGC: cataract 2, multiple types (OMIM:604307); Cataract-microcornea syndrome (ORPHA:1377, occasional)
- USP45: Leber congenital amaurosis 19 (OMIM:618513, 1/2); Leber congenital amaurosis (ORPHA:65, frequent)
- NDUFB11: linear skin defects with multiple congenital anomalies 3 (OMIM:300952, 1/2); Isolated complex I deficiency (ORPHA:2609, very frequent)
- MTRFR: hereditary spastic paraplegia 55 (OMIM:615035, occasional); Combined oxidative phosphorylation defect type 7 (ORPHA:254930, occasional); combined oxidative phosphorylation defect type 7 (OMIM:613559, 3/3)
- ALDH18A1: hereditary spastic paraplegia 9A (OMIM:601162, 2/16)
- MTSS2: intellectual developmental disorder with ocular anomalies and distinctive facial features (OMIM:620086, 3/5)
- ERLIN1: Juvenile amyotrophic lateral sclerosis (ORPHA:300605, occasional)
- ARMC9 (armadillo repeat containing 9): Isolated Joubert syndrome (ORPHA:475, frequent)
- GPAA1: glycosylphosphatidylinositol biosynthesis defect 15 (OMIM:617810, 8/10); Neurodevelopmental delay-seizures-ophthalmic anomalies-osteopenia-cerebellar atrophy syndrome (ORPHA:529665, frequent)
- HLA-DRB1: Giant cell arteritis (ORPHA:397, occasional)
- SLC25A20: Carnitine-acylcarnitine translocase deficiency (ORPHA:159, occasional)
- GDF6: microphthalmia, isolated, with coloboma 6 (OMIM:613703); Leber congenital amaurosis (ORPHA:65, frequent)
- ARX (aristaless related homeobox): Corpus callosum agenesis-abnormal genitalia syndrome (ORPHA:2508, frequent); corpus callosum agenesis-abnormal genitalia syndrome (OMIM:300004)
- PIGS: glycosylphosphatidylinositol biosynthesis defect 18 (OMIM:618143, 3/4)
- CNGB1: Retinitis pigmentosa (ORPHA:791, very frequent)
- ROBO1: nystagmus, congenital, autosomal recessive (OMIM:257400)
- CAPN1: autosomal recessive spastic paraplegia type 76 (OMIM:616907, 1/8)
- PDP1: pyruvate dehydrogenase phosphatase deficiency (OMIM:608782)
- NEU1: Sialidosis type 1 (ORPHA:812, very frequent); Congenital sialidosis type 2 (ORPHA:93400, occasional); sialidosis type 2 (OMIM:256550); 1 more
- TMEM237: Joubert syndrome with renal defect (ORPHA:220497, frequent); Joubert syndrome with oculorenal defect (ORPHA:2318, frequent); Isolated Joubert syndrome (ORPHA:475, frequent); 1 more
- FGF8: Kallmann syndrome (ORPHA:478, occasional)
- GABRG2: developmental and epileptic encephalopathy, 74 (OMIM:618396, 3/8); Non-specific early-onset epileptic encephalopathy (ORPHA:442835, occasional)
- EIF3F: intellectual developmental disorder, autosomal recessive 67 (OMIM:618295, 1/21)
- ERCC1: Cockayne syndrome type 2 (ORPHA:90322, occasional); cerebrooculofacioskeletal syndrome 4 (OMIM:610758, 1/1)
- MAP2K1: cardiofaciocutaneous syndrome 3 (OMIM:615279); cardiofaciocutaneous syndrome 1 (OMIM:115150, 5/17); Cardiofaciocutaneous syndrome (ORPHA:1340, frequent)
- LRPPRC: congenital lactic acidosis, Saguenay-Lac-Saint-Jean type (OMIM:220111, 1/10)
- PEX6: Infantile Refsum disease (ORPHA:772, frequent); Autosomal recessive spinocerebellar ataxia-blindness-deafness syndrome (ORPHA:95433, frequent); Neonatal adrenoleukodystrophy (ORPHA:44, very frequent); 2 more
- HPS5: Hermansky-Pudlak syndrome 5 (OMIM:614074, 2/4)
- KIAA1549: Retinitis pigmentosa (ORPHA:791, very frequent)
- FANCL: Fanconi anemia (ORPHA:84, occasional)
- YARS1: neurologic, endocrine, and pancreatic disease, multisystem, infantile-onset 2 (OMIM:619418, 7/8)
- OCLN: pseudo-TORCH syndrome 1 (OMIM:251290)
- UBE3A: Angelman syndrome (OMIM:105830)
- AP4E1: hereditary spastic paraplegia 51 (OMIM:613744)
- GOSR2: muscular dystrophy, congenital, with or without seizures (OMIM:620166, 3/3)
- ESCO2: Roberts syndrome (ORPHA:3103, occasional)
- KCNC2: Non-specific early-onset epileptic encephalopathy (ORPHA:442835, occasional)
- CACNB4: epilepsy, idiopathic generalized, susceptibility to, 9 (OMIM:607682, 1/11)
- HSD17B10: HSD10 disease, infantile type (ORPHA:391428, occasional); HSD10 mitochondrial disease (OMIM:300438)

Genes in whose patients this phenotype was looked for and not seen (19):
- SPART (spartin): Troyer syndrome (OMIM:275900, 0/2)
- RTN2 (reticulon 2): hereditary spastic paraplegia 12 (OMIM:604805, 0/3)
- RNU5B-1 (RNA, U5B small nuclear 1): neurodevelopmental disorder with seizures and joint laxity (OMIM:621302, 0/6)
- RGS9BP (regulator of G protein signaling 9 binding protein): prolonged electroretinal response suppression 2 (OMIM:620344, 0/4)
- NAGLU (N-acetyl-alpha-glucosaminidase): Charcot-Marie-Tooth disease axonal type 2V (OMIM:616491, 0/17)
- CLDN16 (claudin 16): renal hypomagnesemia 3 (OMIM:248250, 0/5)
- TRIM44 : aniridia 3 (OMIM:617142, 0/8)
- WDR35 : cranioectodermal dysplasia 2 (OMIM:613610, 0/2)
- GNB3 (G protein subunit beta 3): congenital stationary night blindness 1H (OMIM:617024, 0/4)
- PPFIA3 (PPFI scaffold protein A3): PPFIA3-related neurodevelopmental disorder (OMIM:621122, 0/5)
- AHR : foveal hypoplasia 3 (OMIM:620958, 0/1)
- KCNC3 : spinocerebellar ataxia type 13 (OMIM:605259, 0/21)
- CACHD1 (cache domain containing 1): Davis-Wells syndrome (OMIM:621566, 0/4)
- EEFSEC : neurodevelopmental disorder with progressive spasticity and brain abnormalities (OMIM:621102, 0/7)
- DAGLA : benign paroxysmal tonic upgaze of childhood with ataxia (OMIM:168885, 0/2)
- RIPOR2 (RHO family interacting cell polarization regulator 2): autosomal recessive nonsyndromic hearing loss 104 (OMIM:616515, 0/6)
- GJC2 : hereditary spastic paraplegia 44 (OMIM:613206, 0/3)
- KLC4 : early-childhood-onset neurodegeneration with retinitis pigmentosa, sensorineural hearing loss, and demyelinating peripheral neuropathy (OMIM:621129, 0/1)
- VRK1 : neuronopathy, distal hereditary motor, autosomal recessive 10 (OMIM:620542, 0/2)

Further genes annotated to more specific terms (111):
- ACBD5 (acyl-CoA binding domain containing 5)
- ARHGEF2 (Rho/Rac guanine nucleotide exchange factor 2)
- ASH1L (ASH1 like histone lysine methyltransferase)
- ATG5 (autophagy related 5)
- ATOH7 (atonal bHLH transcription factor 7)
- ATP6V1B2 (ATPase H+ transporting V1 subunit B2)
- ATXN3 (ataxin 3)
- BAZ1B (bromodomain adjacent to zinc finger domain 1B)
- BRAT1 (BRCA1 associated ATM activator 1)
- BUD23 (BUD23 rRNA methyltransferase and ribosome maturation factor)
- CCT3 (chaperonin containing TCP1 subunit 3)
- CHD8 (chromodomain helicase DNA binding protein 8)
- CLIP2 (CAP-Gly domain containing linker protein 2)
- CLTCL1 (clathrin heavy chain like 1)
- COQ5 (coenzyme Q5, methyltransferase)
- COX15 (cytochrome c oxidase assembly factor COX15)
- CWF19L1 (CWF19 like cell cycle control factor 1)
- DAGLA (diacylglycerol lipase alpha)
- DNAJC30 (DnaJ heat shock protein family (Hsp40) member C30)
- DNMBP (dynamin binding protein)
- DPP6 (dipeptidyl peptidase like 6)
- EEFSEC (eukaryotic elongation factor, selenocysteine-tRNA specific)
- EIF4H (eukaryotic translation initiation factor 4H)
- ELN (elastin)
- ERLIN2 (ER lipid raft associated 2)
- EXOSC5 (exosome component 5)
- FAT2 (FAT atypical cadherin 2)
- FGF14 (fibroblast growth factor 14)
- FKBP6 (FKBP prolyl isomerase family member 6 (inactive))
- FRMD7 (FERM domain containing 7)
- GATA3 (GATA binding protein 3)
- GBA1 (glucosylceramidase beta 1)
- GCH1 (GTP cyclohydrolase 1)
- GDAP2 (ganglioside induced differentiation associated protein 2)
- GFER (growth factor, augmenter of liver regeneration)
- GRIK2 (glutamate ionotropic receptor kainate type subunit 2)
- GRM1 (glutamate metabotropic receptor 1)
- GRM6 (glutamate metabotropic receptor 6)
- GTF2I (general transcription factor IIi)
- GTF2IRD1 (GTF2I repeat domain containing 1)
- GTF2IRD2 (GTF2I repeat domain containing 2)
- HARS1 (histidyl-tRNA synthetase 1)
- HMGB3 (high mobility group box 3)
- HPS4 (HPS4 biogenesis of lysosomal organelles complex 3 subunit 2)
- IDH1 (isocitrate dehydrogenase (NADP(+)) 1)
- IMPDH2 (inosine monophosphate dehydrogenase 2)
- IQSEC2 (IQ motif and Sec7 domain ArfGEF 2)
- KCNH1 (potassium voltage-gated channel subfamily H member 1)
- KCNN2 (potassium calcium-activated channel subfamily N member 2)
- KCNV2 (potassium voltage-gated channel modifier subfamily V member 2)
- KDM6B (lysine demethylase 6B)
- KIF1C (kinesin family member 1C)
- KIF5A (kinesin family member 5A)
- KLC4 (kinesin light chain 4)
- KRT14 (keratin 14)
- KRT5 (keratin 5)
- LARGE1 (LARGE xylosyl- and glucuronyltransferase 1)
- LIMK1 (LIM domain kinase 1)
- MARS2 (methionyl-tRNA synthetase 2, mitochondrial)
- METTL27 (methyltransferase like 27)
- MPC1 (mitochondrial pyruvate carrier 1)
- MPDZ (multiple PDZ domain crumbs cell polarity complex component)
- MRE11 (MRE11 double strand break repair nuclease)
- MRPL12 (mitochondrial ribosomal protein L12)
- NCF1 (neutrophil cytosolic factor 1)
- NEDD4L (NEDD4 like E3 ubiquitin protein ligase)
- NPHP4 (nephrocystin 4)
- NR4A2 (nuclear receptor subfamily 4 group A member 2)
- NSUN2 (NOP2/Sun RNA methyltransferase 2)
- NUP54 (nucleoporin 54)
- NUP62 (nucleoporin 62)
- OPN1SW (opsin 1, short wave sensitive)
- PAX7 (paired box 7)
- PDGFRB (platelet derived growth factor receptor beta)
- PET100 (PET100 cytochrome c oxidase chaperone)
- PIGQ (phosphatidylinositol glycan anchor biosynthesis class Q)
- PNPO (pyridoxamine 5'-phosphate oxidase)
- POLR3B (RNA polymerase III subunit B)
- PPOX (protoporphyrinogen oxidase)
- PPP1R21 (protein phosphatase 1 regulatory subunit 21)
- PPP2R5D (protein phosphatase 2 regulatory subunit B'delta)
- PRDX3 (peroxiredoxin 3)
- PRRT2 (proline rich transmembrane protein 2)
- PSAP (prosaposin)
- RBL2 (RB transcriptional corepressor like 2)
- RFC2 (replication factor C subunit 2)
- SLC18A3 (solute carrier family 18 member A3)
- SLC35B2 (solute carrier family 35 member B2)
- SNIP1 (Smad nuclear interacting protein 1)
- SPTBN4 (spectrin beta, non-erythrocytic 4)
- STX1A (syntaxin 1A)
- SUPT16H (SPT16 homolog, facilitates chromatin remodeling subunit)
- SURF1 (SURF1 cytochrome c oxidase assembly factor)
- TBL1XR1 (TBL1X/Y related 1)
- TBL2 (transducin beta like 2)
- TBP (TATA-box binding protein)
- TDP1 (tyrosyl-DNA phosphodiesterase 1)
- TELO2 (telomere maintenance 2)
- TENM3 (teneurin transmembrane protein 3)
- THG1L (tRNA-histidine guanylyltransferase 1 like)
- TMEM126A (transmembrane protein 126A)
- TMEM270 (transmembrane protein 270)
- TMEM63A (transmembrane protein 63A)
- TRAPPC6B (trafficking protein particle complex subunit 6B)
- TRPV6 (transient receptor potential cation channel subfamily V member 6)
- UBAP1 (ubiquitin associated protein 1)
- UCHL1 (ubiquitin C-terminal hydrolase L1)
- VLDLR (very low density lipoprotein receptor)
- VPS13D (vacuolar protein sorting 13 homolog D)
- VPS37D (VPS37D subunit of ESCRT-I)
- XRCC1 (X-ray repair cross complementing 1)

Identifier: HP:0000639
Synonyms: Involuntary, rapid, rhythmic eye movements
Parent terms: is a Abnormal involuntary eye movements
Child terms with annotated genes: Gaze-evoked nystagmus (56); Horizontal nystagmus (131); Nystagmus-induced head nodding (19); Rotary nystagmus (26); Congenital nystagmus (25); Vestibular nystagmus (1); Vertical nystagmus (25); Pendular nystagmus (46); Convergence-retraction nystagmus (1); Divergence nystagmus (1)
